Organism: Homo sapiens
Source: miEAA, GO Annotations indirect mature

microRNAs (62):
- hsa-miR-106a-5p
- hsa-miR-106b-5p
- hsa-miR-1225-3p
- hsa-miR-1233-3p
- hsa-miR-124-3p
- hsa-miR-130b-3p
- hsa-miR-1468-3p
- hsa-miR-17-5p
- hsa-miR-193b-3p
- hsa-miR-20a-3p
- hsa-miR-20a-5p
- hsa-miR-20b-5p
- hsa-miR-217-5p
- hsa-miR-218-5p
- hsa-miR-25-5p
- hsa-miR-3065-5p
- hsa-miR-3191-5p
- hsa-miR-329-3p
- hsa-miR-335-5p
- hsa-miR-34a-5p
- hsa-miR-34c-3p
- hsa-miR-3529-3p
- hsa-miR-3606-3p
- hsa-miR-3609
- hsa-miR-362-3p
- hsa-miR-3688-3p
- hsa-miR-377-5p
- hsa-miR-4434
- hsa-miR-449a
- hsa-miR-4516
- hsa-miR-452-5p
- hsa-miR-4531
- hsa-miR-455-3p
- hsa-miR-4635
- hsa-miR-4694-3p
- hsa-miR-4698
- hsa-miR-4729
- hsa-miR-4740-3p
- hsa-miR-4796-3p
- hsa-miR-513a-3p
- hsa-miR-513c-3p
- hsa-miR-519a-3p
- hsa-miR-519b-3p
- hsa-miR-519c-3p
- hsa-miR-519d-3p
- hsa-miR-526b-3p
- hsa-miR-548ah-5p
- hsa-miR-548c-3p
- hsa-miR-5579-5p
- hsa-miR-5583-3p
- hsa-miR-5703
- hsa-miR-584-5p
- hsa-miR-605-3p
- hsa-miR-6086
- hsa-miR-6499-3p
- hsa-miR-6516-5p
- hsa-miR-658
- hsa-miR-6807-3p
- hsa-miR-8076
- hsa-miR-8485
- hsa-miR-93-5p
- hsa-miR-98-5p

microRNA set: negative regulation of interleukin-13 production (GO:0032696)
